# positive regulation of bone mineralization

Organism: Bos taurus
Source: Gene Ontology annotations
Aspect: biological process
Evidence codes: IBA biological aspect of ancestor; IEA electronic annotation; ISS sequence or structural similarity

Any process that activates or increases the frequency, rate or extent of bone mineralization.

Genes annotated directly (7):
- BMP4 (bone morphogenetic protein 4): involved in, IEA; ISS
- ISG15 (ISG15 ubiquitin like modifier): involved in, ISS; IEA
- MEF2C (myocyte enhancer factor 2C): involved in, ISS
- PTH (parathyroid hormone): involved in, IBA; IEA
- PTN (pleiotrophin): involved in, ISS
- SLC20A2 (solute carrier family 20 member 2): involved in, ISS; IEA
- TFAP2A (transcription factor AP-2 alpha): involved in, ISS

Genes annotated directly: involved in, IEA (14):
- FZD9 (frizzled class receptor 9)
- GPM6B (glycoprotein M6B)
- OSR1 (odd-skipped related transcription factor 1)
- FBN2 (fibrillin 2)
- BMPR1B (bone morphogenetic protein receptor type 1B)
- NELL1 (neural EGFL like 1)
- BMPR2 (bone morphogenetic protein receptor type 2)
- BMP6 (bone morphogenetic protein 6)
- WNT4 (Wnt family member 4)
- ALOX5 (arachidonate 5-lipoxygenase)
- KL (klotho)
- SLC8A1 (solute carrier family 8 member A1)
- BMP7 (bone morphogenetic protein 7)
- PKDCC (protein kinase domain containing, cytoplasmic)

Further genes annotated to more specific terms (2):
ACTN3, LTF

Identifier: GO:0030501
Synonyms: up regulation of bone mineralization; up-regulation of bone mineralization; upregulation of bone mineralization
Parent terms: is a regulation of bone mineralization; is a positive regulation of ossification; is a positive regulation of biomineral tissue development
Regulates: positively regulates bone mineralization
Child terms with annotated genes: positive regulation of bone mineralization involved in bone maturation (2)
